PMC3435504-msb201237-s2.xls-Supp Table 4a-MYBL2 MYBL2
Homo sapiens, Enrichr library Rummagene transcription factors

Study: PMC3435504
Set type: gene sets mined from supplementary tables of open-access papers
Resource: https://rummagene.com/

Genes (787):
AAAS, AAMDC, ABCA1, ABCC4, ABCD3, ABCE1, ACAD8, ACADM, ACAP2, ACKR3, ACLY, ACP6, ACTA2, ACTG1, ACTN1, ADAM12, ADSL, AEBP1, AGBL5, AGO1, AGO2, AGO3, AGO4, AGPAT5, ALDH3A2,
ALG9, ALKBH4, AMOTL2, ANAPC10, ANG, ANKRD10, ANKRD40, ANP32B, ANP32E, AP3B1, APBB2, APH1A, ARAF, ARFGAP1, ARFGAP3, ARHGAP17, ARHGAP19, ARHGEF7, ARID3A, ARID4B, ARPC1B, ASF1B, ASPM, ASTN2, ASXL1,
ATF1, ATF3, ATF4, ATF5, ATM, ATP1B3, ATP6V1G1, ATRAID, AUP1, AURKA, BACE2, BAHCC1, BBS10, BBS9, BIRC5, BRCA1, BTG1, BTG3, BUD31, C1GALT1C1, CACFD1, CACNG4, CAD, CANX, CAPN5,
CAPRIN1, CARHSP1, CASP7, CAT, CBFB, CBLL1, CBLL2, CBX1, CBX3, CCDC47, CCDC88A, CCNB1, CCNB2, CCT6A, CCT7, CD164, CD320, CD82, CDC20, CDC25A, CDC34, CDCA3, CDCA4, CDH2, CDK4,
CDK5RAP2, CDK5RAP3, CDKN1B, CDKN2C, CEBPG, CEBPZ, CENPT, CENPU, CEP170, CEP192, CEP55, CEP57, CEP76, CEP83, CFAP20, CHD7, CHD9, CHIC2, CHST12, CHST3, CISD3, CKLF, CKS1B, CKS2, CLCC1,
CLN3, CMTM6, CNIH1, CNN3, CNOT2, CNOT9, CNTLN, COIL, COL18A1, COL9A2, COMMD3, COQ8B, COXFA4L2, CPAP, CPT2, CREB1, CSGALNACT2, CSK, CSPG4, CTBP2, CTDSP1, CTDSP2, CTNNAL1, CTPS1, CTR9,
CUL4A, CYB5R4, CYP20A1, DAB2, DAD1, DAP, DAP3, DAZAP1, DBI, DBN1, DCAF7, DCLRE1B, DCLRE1C, DDX21, DDX31, DDX39A, DDX5, DEK, DHFR, DHFR2, DHX38, DIS3, DNAJB1, DNAJC1, DNASE2,
DNMBP, DNMT1, DNMT3B, DOCK10, DOLPP1, DPM2, DPP3, DPY19L1, DR1, DSN1, DUSP6, DUT, DVL2, DVL3, E2F3, E2F5, E2F8, EDEM2, EEF1AKMT3, EEF1D, EHD4, EHMT1, EIF2AK3, EIF2B2, EIF3B,
EIF3E, EIF4E, EIF4EBP1, EIF6, ELF2, ELK3, ENTR1, ERCC8, ERI2, ESRRA, ETV1, EZH2, FADD, FAM111A, FANCE, FANCI, FAT1, FCHSD2, FDX1, FKBP14, FLAD1, FOS, FOXM1, FOXN3, FOXO3,
FUS, FXR1, FZD7, G3BP1, GADD45G, GANAB, GAR1, GART, GAS1, GBE1, GCC1, GGH, GINS2, GJC1, GMNN, GMPPA, GNAI3, GNB2, GNG12, GNL3, GNPAT, GOLPH3, GOLT1B, GPR17, GRB14,
GRN, GSPT1, GUSB, GYS1, H1-10, H1-2, H2AC4, H2AC8, H2AZ2, H3-3A, H3-5, HADHA, HAT1, HDGF, HEATR3, HES1, HIBCH, HIKESHI, HILPDA, HIP1, HIRIP3, HMBS, HMG20B, HMGB2, HMGB3,
HMGN1, HMGN2, HNRNPA1, HNRNPA1L2, HNRNPA1L3, HNRNPA2B1, HNRNPH1, HNRNPH3, HNRNPL, HNRNPR, HNRNPUL1, HOXA5, HOXC6, HPS5, HSBP1, HSD17B11, HSPA5, ID1, IDH1, IFI30, IFIT3, IFT52, IFT81, IGF2, IGFBP3,
IGFBP7, IGSF3, IL13RA2, ING1, INTS12, INTS8, IPO4, IPO8, IQGAP2, ISG20L2, ISOC2, ISYNA1, ITGB2, ITPA, ITSN1, IVNS1ABP, JADE1, JAM2, JRKL, JUN, KANSL1L, KAT6A, KCTD3, KCTD9, KDM3B,
KHDRBS1, KIF18B, KIF23, KIF5B, KIN, KLF10, KLF13, KNOP1, KNTC1, KPNA3, KPNA4, KPNB1, KRIT1, KTN1, LAMB2, LAPTM4B, LEPROT, LGALS3BP, LIFR, LIPT1, LMBR1L, LOXL1, LRP6, LRRC40, LRRC59,
LSM14A, LSM7, LYSET, MACF1, MAD1L1, MAK16, MAP2K2, MAPKAPK2, MAPRE1, MARCKS, MBD3, MCC, MCL1, MCM5, MCM6, MCM7, MDK, MED1, MELK, MEMO1, MEPCE, METRN, METTL1, METTL17, METTL4,
MEX3C, MEX3D, MFAP2, MFN1, MGAT2, MGAT4B, MIOS, MKNK2, MKS1, MLH1, MMP15, MNS1, MORC2, MRPL3, MRPL40, MSH6, MSL2, MST1, MST1L, MSX1, MTCH2, MTFR1, MTHFD2, MUS81, MVB12B,
MYB, MYCBP, MYD88, MYDGF, MYO1C, MYO6, NAGA, NAP1L1, NASP, NCAPD2, NCAPD3, NCAPG, NCAPH, NCBP2, NCBP2L, NCK1, NDC80, NECAP2, NEDD4, NEK2, NEK4, NELFA, NELFB, NEMP1, NFIC,
NFIL3, NGLY1, NID1, NINJ1, NIP7, NIPBL, NKTR, NME1, NMI, NOC3L, NOL11, NOL8, NONO, NRP1, NSD2, NSMCE4A, NT5DC2, NUCB2, NUCLEOLIN, NUP153, NUP155, NUP37, NUP42, NUP62, NUP85,
NVL, ODC1, ODR4, OGFOD3, OLFML2B, ORC2, ORMDL2, OSGEPL1, OXSM, OXSR1, P2RX7, P3H4, P4HA1, PA2G4, PABPC1, PABPC3, PAF1, PAFAH1B3, PAGR1, PAN2, PARP1, PARPBP, PATZ1, PAXBP1, PBK,
PBX3, PCBP2, PCDHGC3, PCLAF, PCMTD2, PCNA, PDE4B, PDGFRA, PDIA6, PEDS1, PEDS1-UBE2V1, PELI1, PGAP1, PHACTR4, PHC1, PHC2, PHF20, PIBF1, PKMYT1, PKN1, PKN2, PLAAT1, PLAU, PLCE1, PLCG1,
PLEKHF2, PLIN3, PLP2, POGZ, POLD2, POLD3, POLE3, POLG2, POLR1E, POLR2D, POLR3E, POT1, PPIB, PPM1G, PPM1J, PPP1R14B, PPP6R3, PRKAR2A, PRMT1, PRMT5, PRPF31, PRPF40A, PRR11, PSMA7, PSMB3,
PSMC3IP, PSMD13, PSME4, PSMG1, PSMG2, PSPH, PSRC1, PTBP1, PTGES3, PTTG1, PTTG1IP, PTTG2, PTTG3P, PTX3, PUM3, PUS3, PXDC1, PXMP2, QSOX1, QTRT1, QTRT2, RAB20, RAB7A, RAB8A, RACGAP1,
RAD9A, RAI14, RALY, RAP1B, RAP1BL, RASSF1, RB1, RBFA, RBL1, RBM12, RBM15, RBM39, RBMX, RBPJ, RCAN1, RCBTB1, RCOR1, RECQL, REPIN1, RFC2, RFC4, RFXANK, RHBDF1, RHOA, RHOQ,
RIC8B, RND2, RNF114, RNF130, RNF139, RNFT1, RNPEP, ROCK1, RPL18A, RPL36, RPL6, RPL7, RPLP0, RPLP0P6, RPN1, RPS16, RPS6KA1, RPS7, RPS9, RRM2, RRP15, RRP8, RSBN1, RSF1, RSRP1,
RUVBL1, RUVBL2, SAP30BP, SCIN, SEC24A, SEC63, SEPHS1, SERF2, SERPINB6, SERPINH1, SERTAD2, SETD1A, SETD2, SETD5, SETD6, SF3A2, SFMBT1, SFXN1, SHLD2, SHMT2, SINHCAF, SIRT2, SIVA1, SKIC8, SLC19A2,
SLC25A13, SLC25A15, SLC35D2, SLC39A6, SLC4A2, SLC75A1, SLCO4A1, SMAD4, SMARCD2, SMC4, SMPD4, SNAPC1, SNRPB2, SNRPC, SNRPG, SNRPGP15, SNW1, SNX1, SNX7, SOAT1, SOWAHC, SOX12, SPAG5, SPG11, SPRY4,
SPTSSA, SRR, SRSF1, SRSF11, SS18, SSB, SSBP1, SSR1, SSR2, SSR4, STAG1, STAM2, STAMBP, STC1, STC2, STIL, STT3A, STX6, STXBP3, SUCO, SYNCRIP, TACC3, TAF5, TAGLN2, TARS1,
TBC1D16, TBL1XR1, TCF7L2, TEAD1, TFAM, TGIF1, THAP12, THG1L, TIGAR, TIMP2, TMA16, TMBIM4, TMCO1, TMED5, TMED7, TMED7-TICAM2, TMEM115, TMEM121, TMEM123, TMEM131L, TMEM208, TMEM248, TMEM267, TMEM45A, TMEM87A,
TMEM97, TMOD1, TMX1, TNC, TNIP1, TNPO1, TNPO3, TNRC6B, TOP1, TOP2A, TOPORS, TPR, TPRKB, TRAFD1, TRIM24, TRIM28, TRIO, TRMT13, TROAP, TSEN34, TSPAN14, TSPAN4, TTI2, TUBA1A, TXNDC5,
TYMS, UBE2C, UBE2E1, UBE2S, UBE4B, UBXN7, UCK2, UCKL1, UCP2, UGGT2, UIMC1, UPF3A, URI1, UROD, USP1, USP18, USP24, USP41P, VEGFA, VEZF1, VIM, VPS72, WDR12, WDR3, WDR45B,
WDR5B, WDR6, WEE1, WWTR1, XBP1, YBX1, YEATS4, YIF1A, YME1L1, ZBED4, ZBTB10, ZBTB44, ZBTB5, ZC3H7A, ZEB1, ZEB2, ZFP36L2, ZFP37, ZHX2, ZIC1, ZMPSTE24, ZMYM1, ZNF207, ZNF217, ZNF22,
ZNF24, ZNF274, ZNF292, ZNF318, ZNF426, ZNF45, ZNF473, ZNF518A, ZNF652, ZNF672, ZNF880, ZYX
